MP:0000951 sporadic seizures
Mus musculus, Enrichr library MGI Mammalian Phenotype 2017

Set type: genes associated with a phenotype

Genes (21):
Akt3, Bmi1, Cacna1a, Camk2a, Cntn2, Cplx1, Gabbr1, Gnao1, Kcnab2, Kcnc2, Mecp2, Neurod1, Neurod2, Nid1, Npy, Mbp, Slc2a1, Sox10, Unc13b, Usf1, Usf2
